Organism: Homo sapiens
Source: Enrichr library ARCHS4 IDG Coexp
Set type: genes whose expression correlates most with the named gene across public RNA-seq samples
Resource: http://amp.pharm.mssm.edu/archs4

Genes (299):
PACSIN3 CKM ASB2 PEBP4 ATP1B4 CALML6 FXYD1 CMYA5 MYOM1 NT5C1A COX6A2 TMEM38A SYNPO2L PPP1R3C NMRK2 AFAP1L1 PGAM2 TRIM7 COL6A6 ALPK3 MAMSTR RP11-628J14.1 ABRA FILIP1 FAM107A
HRC ART1 TNNI1 ANKRD23 LAMA2 RYR1 STBD1 IP6K3 MB ITGB1BP2 MYL2 SCN4A MYL1 LMOD3 SH3BGR C1orf105 SMCO1 CYB5R1 MRAS SNTA1 TNNT2 ANKRD2 SYNPO RBM24 DUSP29
LMO7 PFKM CACNA2D1 CHRNA10 CH17-472G23.4 CAV3 DCAF6 KLHL40 PHKA1 PFKFB1 FLNC TNNT3 PYGM ACTC1 ART3 TNNC2 AK1 DES MYOD1 RAPSN PERM1 ATP2A2 NRAP MYOZ2 STYXL2
CACNB1 TNNT1 HSPB3 NES MYOM2 ASB11 ZNG1C CASQ2 KIF1C RP11-292B8.2 GYS1 HSPB8 ZNF106 HSPB2 FHL1 TRIM54 PPM1J SYNPO2 CSRP3 AGL MYF6 PPDPFL BIN1 JPH2 OLFML2A
CKMT2 KLHL41 CAP2 SLN LDB3 SLC20A2 ADAMTS5 FABP3 MYL6B HSPB6 CLIC4 TMOD4 ACHE CASQ1 LMOD2 C10orf71 JPH1 TMEM52 SLC25A4 SMTNL2 KBTBD13 NEB UCP3 RP11-451G4.2 MYH2
HHATL SMYD1 TACC2 SCN5A DDIT4L COX7A1 AMPD1 RP11-334E6.2 GPD1L ADPRHL1 CDH15 CAND2 CACNG6 PRKAA2 KLHL30 ACTA1 NFE2L1 SYPL2 DUSP26 DHRS7C TNNC1 MACROD1 GAMT MYH3 ACTN3
SGCA MYL3 TPM2 MYPN MYH8 IL17B PTP4A3 SEMA6C YIPF7 HEYL EHBP1L1 MYBPC2 FHL3 MYOT TBX15 XIRP2 COQ8A MYO18B KY SPEG WI2-1896O14.1 MUSTN1 ANKRD1 MSS51 PPP1R3A
SPTB CLIC5 MEGF10 ASB5 HJV ABLIM3 LRRC39 SMTNL1 TRDN DMPK MYO18A CHRNB1 TCEA3 FBXO40 TRIM72 MYOZ1 P2RX6 PRKACA UNC45B CLCN1 PGM1 SMPX LRRC2 LMCD1 MYLK2
MYOG CFL2 FITM1 RPL3L PRKG1 NOVA2 AC013461.1 BTBD1 CHRND POPDC3 MUSK KCNJ12 TTN TEAD4 TCAP GPC1 PADI2 TRIM55 TRIM63 CHRNA1 PPP2R3B MFAP5 APOBEC2 ADSS1 SIX1
PALLD TXLNB XIRP1 TRBV10-1 ENO3 NCR1 KBTBD12 ITGA7 PLPP7 KLHL31 DYSF MYADML2 SGCD RRAD HSPB2-C11orf52 STAC3 CACNG1 SAMD4A LRRC20 S100A1 VGLL2 LRRC30 PRUNE2 PRKAG3 DOK7
UTS2R YBX3 LILRA4 FNDC5 USP13 CACNA1S SVIL ZBTB47 MYH7 SETD7 RP11-766F14.2 ATP2A1 CAPN3 TNNI2 F13A1 CA3 MYL4 SRPK3 SSPN DMD LBX1 SGCG MYOZ3 RTN2 LRRC14B
ACTN2 KLHL38 PROB1 MYL11 ASB10 FYCO1 KCNQ4 PDLIM3 MYOM3 DUSP13B SHISA4 RPL7P3 MYMK PDE4DIP MYBPC1 IDI2 SRL SHD MEF2C CORO6 FBP2 OBSCN NEXN FBXO32

Gene set: CHRNG IDG ionchannel ARCHS4 coexpression
